Gene set: PMC6157291-12864 2018 5027 MOESM4 ESM.xls-SC-HS-03010-HS-GeneName A MAP3K14
Species: Homo sapiens
Database: Enrichr library Rummagene kinases
Study: PMC6157291
Set type: gene sets mined from supplementary tables of open-access papers
Resource: https://rummagene.com/

Genes (65):
- RPL10A (ribosomal protein L10a)
- RPL10L (ribosomal protein L10 like)
- RPL11 (ribosomal protein L11)
- RPL12 (ribosomal protein L12)
- RPL13 (ribosomal protein L13)
- RPL14 (ribosomal protein L14)
- RPL15 (ribosomal protein L15)
- RPL17 (ribosomal protein L17)
- RPL18 (ribosomal protein L18)
- RPL18A (ribosomal protein L18a)
- RPL19 (ribosomal protein L19)
- RPL21 (ribosomal protein L21)
- RPL22 (ribosomal protein L22)
- RPL23 (ribosomal protein L23)
- RPL23A (ribosomal protein L23a)
- RPL24 (ribosomal protein L24)
- RPL27 (ribosomal protein L27)
- RPL3 (ribosomal protein L3)
- RPL30 (ribosomal protein L30)
- RPL31 (ribosomal protein L31)
- RPL32 (ribosomal protein L32)
- RPL37A (ribosomal protein L37a)
- RPL37AP8 (ribosomal protein L37a pseudogene 8)
- RPL38 (ribosomal protein L38)
- RPL4 (ribosomal protein L4)
- RPL5 (ribosomal protein L5)
- RPL6 (ribosomal protein L6)
- RPL7 (ribosomal protein L7)
- RPL7A (ribosomal protein L7a)
- RPL8 (ribosomal protein L8)
- RPLP0 (ribosomal protein lateral stalk subunit P0)
- RPLP0P6 (ribosomal protein lateral stalk subunit P0 pseudogene 6)
- RPLP1 (ribosomal protein lateral stalk subunit P1)
- RPLP2 (ribosomal protein lateral stalk subunit P2)
- RPS10 (ribosomal protein S10)
- RPS11 (ribosomal protein S11)
- RPS12 (ribosomal protein S12)
- RPS13 (ribosomal protein S13)
- RPS14 (ribosomal protein S14)
- RPS15A (ribosomal protein S15a)
- RPS16 (ribosomal protein S16)
- RPS17 (ribosomal protein S17)
- RPS18 (ribosomal protein S18)
- RPS19 (ribosomal protein S19)
- RPS2 (ribosomal protein S2)
- RPS20 (ribosomal protein S20)
- RPS21 (ribosomal protein S21)
- RPS23 (ribosomal protein S23)
- RPS24 (ribosomal protein S24)
- RPS25 (ribosomal protein S25)
- RPS26 (ribosomal protein S26)
- RPS26P11 (ribosomal protein S26 pseudogene 11)
- RPS27A (ribosomal protein S27a)
- RPS27L (ribosomal protein S27 like)
- RPS28 (ribosomal protein S28)
- RPS3 (ribosomal protein S3)
- RPS3A (ribosomal protein S3A)
- RPS4X (ribosomal protein S4 X-linked)
- RPS5 (ribosomal protein S5)
- RPS6 (ribosomal protein S6)
- RPS7 (ribosomal protein S7)
- RPS8 (ribosomal protein S8)
- RPS9 (ribosomal protein S9)
- RPSA (ribosomal protein SA)
- RPSA2 (ribosomal protein SA 2)
